EPHA7
Homo sapiens, Harmonizome dataset MSigDB Cancer Gene Co-expression Modules

EPH receptor A7. This gene belongs to the ephrin receptor subfamily of the protein-tyrosine kinase family. EPH and EPH-related receptors have been implicated in mediating developmental events, particularly in the nervous system. Receptors in the EPH subfamily typically have a single kinase domain and an extracellular region containing a Cys-rich domain and 2 fibronectin type III repeats. The ephrin receptors are divided into 2 groups based on the similarity of their extracellular domain sequences and their affinities for binding ephrin-A and ephrin-B ligands. Increased expression of this gene is associated with multiple forms of carcinoma. Alternative splicing results in multiple transcript variants. [provided by RefSeq, Dec 2013] (NCBI Entrez Gene Database, 2045)

Link: http://www.broadinstitute.org/gsea/msigdb/cards/MORF_EPHA7
Set type: co-expressed gene
Association: gene-gene associations by co-expression of genes across collections of microarray samples
Measurement: gene expression by microarray or RNA-seq

Genes (139):
ABHD5 ADAM7 ADGRB3 AKAP5 AKR1D1 ANGPTL7 AP4E1 ARK2N ART3 ASTN1 ATG4B ATRNL1 AVL9 AVPR1A BAAT BHMT BMPER BMPR2 BNC1 BRDT C9 CASQ2 CBLIF CHRNA3 CNTF
COCH CRISP1 CRISP2 CST5 CUL3 CXCL6 CYP1A2 DCAF4 DCC DFFB DIO1 DKFZP586K1520 DMP1 DOC2A DZIP1 EIF2B1 EPHA7 FAM13C FOXN2 FRK FSTL4 GABRA6 GCNT2 GK2 GPR176
GPR4 GRM8 H4C2 HCG4 HDAC9 HIPK2 HOXD9 HSD17B2 HSF2BP IFNA4 IFT88 IL18RAP IL9 IREB2 IRGC KALRN KCNH1 KRT37 LCAT LCMT2 LCT LRRTM2 MAP3K14 MINAR1 MLLT3
MPHOSPH8 MPPED2 MTRF1L MYH7 MYT1 NACAD NALF2 NELL1 NMBR NPY5R ODF2 OPHN1 ORC4 PDCL PEX12 PHTF1 PPP6R2 PRM2 PRORP PSMD4P1 RAB3A RBM17 RFPL1S RFX1 RFXAP
RPGRIP1 RPGRIP1L SAA4 SCN2A SEC14L2 SERPINA5 SERPINC1 SLCO1B1 SLCO2A1 SLITRK2 SMYD2 SPAG8 SPAM1 SSX2IP ST8SIA4 STARD13 SYT11 TAF4 TBC1D12 TBC1D31 TCF15 TCF21 TEKT2 TNFSF11 TNNI2
TPH1 TRIM9 TRPC2 TTC9 TTF1 UGT2B4 VPS41 WIPF1 WNT1 ZFY ZNF154 ZNF177 ZNF208 ZNF264
